Abnormal fundus pigmentation
Homo sapiens, Human Phenotype Ontology gene annotations

Any anomaly of the pigmentation of the fundus, the posterior part of the eye including the retina and optic nerve. Fundus pigmentation should be evaluated in the context of skin and hair color.

Identifier: HP:0031605
Synonyms: Abnormality of fundus pigmentation
Parent terms: is a Abnormal fundus morphology
Child terms with annotated genes: Fundus hypopigmentation (30); Fundus hyperpigmentation (7)

Genes with this phenotype in their diseases (15):
- AIPL1 (AIP like 1 HSP90 co-chaperone): retinitis pigmentosa (OMIM:268000)
- CNGA1 (cyclic nucleotide gated channel subunit alpha 1): retinitis pigmentosa (OMIM:268000)
- RLBP1 (retinaldehyde binding protein 1): Retinitis punctata albescens (ORPHA:52427, occasional)
- RHO (rhodopsin): Retinitis punctata albescens (ORPHA:52427, occasional)
- CFAP418 (cilia and flagella associated protein 418): retinitis pigmentosa (OMIM:268000)
- RBP3 (retinol binding protein 3): retinitis pigmentosa (OMIM:268000)
- LRAT (lecithin retinol acyltransferase): retinitis pigmentosa (OMIM:268000)
- RPGRIP1 (RPGR interacting protein 1): cone-rod dystrophy 13 (OMIM:608194, 5/5)
- RDH5 (retinol dehydrogenase 5): Retinitis punctata albescens (ORPHA:52427, occasional)
- CRX (cone-rod homeobox): retinitis pigmentosa (OMIM:268000)
- ARL6 (ARF like GTPase 6): retinitis pigmentosa (OMIM:268000)
- PDE6G (phosphodiesterase 6G): retinitis pigmentosa (OMIM:268000)
- CLRN1 (clarin 1): retinitis pigmentosa (OMIM:268000)
- ROM1 (retinal outer segment membrane protein 1): retinitis pigmentosa (OMIM:268000)
- PRPH2 (peripherin 2): Retinitis punctata albescens (ORPHA:52427, occasional)

Further genes annotated to more specific terms (36):
- SLC45A2 (solute carrier family 45 member 2)
- APC (APC regulator of Wnt signaling pathway)
- ALDH3A2 (aldehyde dehydrogenase 3 family member A2)
- IFNG (interferon gamma)
- TSC1 (TSC complex subunit 1)
- OCA2 (OCA2 melanosomal transmembrane protein)
- GGCX (gamma-glutamyl carboxylase)
- POU3F4 (POU class 3 homeobox 4)
- GUCY2D (guanylate cyclase 2D, retinal)
- SOX10 (SRY-box transcription factor 10)
- EDNRB (endothelin receptor type B)
- CAPN5 (calpain 5)
- MITF (melanocyte inducing transcription factor)
- MUTYH (mutY DNA glycosylase)
- PAX6 (paired box 6)
- BLOC1S6 (biogenesis of lysosomal organelles complex 1 subunit 6)
- TRIM44 (TRIM family member 44)
- FOXC1 (forkhead box C1)
- KIF7 (kinesin family member 7)
- FSD1L (fibronectin type III and SPRY domain containing 1 like)
- CACNA1F (calcium voltage-gated channel subunit alpha1 F)
- TYR (tyrosinase)
- GPR143 (G protein-coupled receptor 143)
- EFEMP1 (EGF-like fibulin extracellular matrix protein 1)
- COL4A1 (collagen type IV alpha 1 chain)
- CFI (complement factor I)
- PAX3 (paired box 3)
- TSC2 (TSC complex subunit 2)
- GUCA1A (guanylate cyclase activator 1A)
- CFH (complement factor H)
- LAMB2 (laminin subunit beta 2)
- MTTP (microsomal triglyceride transfer protein)
- MC1R (melanocortin 1 receptor)
- EPG5 (ectopic P-granules 5 autophagy tethering factor)
- CHM (CHM Rab escort protein)
- SLC25A15 (solute carrier family 25 member 15)
